B.arapapp
Caenorhabditis elegans, Alliance of Genome Resources curated wild-type expression

Cell of male proctodeum, post-embryonic pedigree B.arapapp.

Identifier: WBbt:0004814
Parent terms: is a proctodeal cell

Genes expressed here (1):
- lin-29 (C2H2-type domain-containing protein;Zinc finger transcription factor lin-29): (Nematoda Life Stage, immunohistochemistry) PMID:9986728
